# supraneural

Organism: Danio rerio
Source: ZFIN single-gene phenotypes, by affected structure or process
Aspect: zebrafish anatomy

Supraneurals independent, median, elongate, rod-like cartilages or bones in the dorsal skeletogenous septum between the cranium and the dorsal fin. In actinopterygians, supraneurals develop from cartilages that are independent of the neural spine (Arratia et al., 2001).

Genes whose perturbation gives this phenotype (2):
- chd7 (chromodomain helicase DNA binding protein 7): (decreased size) chd7<iaf17/iaf17> ZDB-PUB-240314-5; (decreased thickness) chd7<iaf17/iaf17> ZDB-PUB-240314-5
- hoxc6a (homeobox C6a): (flattened) hoxc6a<sud122/sud122> ZDB-PUB-240629-7

Identifier: ZFA:0000442
Synonyms: sn
Parent terms: is a endochondral bone; part of postcranial axial skeleton
